Organism: Caenorhabditis elegans
Source: Gene Ontology annotations
Aspect: biological process
Evidence codes: IGI genetic interaction; IMP mutant phenotype

Genes annotated directly (4):
- rpm-1 (E3 ubiquitin-protein ligase rpm-1): involved in, IGI with unc-40 PMID:18434533; IGI with unc-40, clec-38 PMID:18434533; IGI with clec-38 PMID:18434533; IMP PMID:18434533; 1 more
- clec-38 (C-type lectin domain-containing protein 38): involved in, IGI with unc-40, rpm-1 PMID:18434533; IGI with rpm-1 PMID:18434533; IMP PMID:18434533
- slt-1 (Slit homolog 1 protein): involved in, IGI with mau-2 PMID:15539489
- unc-40 (Netrin receptor unc-40): involved in, IGI with clec-38, rpm-1 PMID:18434533; IGI with rpm-1 PMID:18434533

GO term: negative regulation of axon extension involved in axon guidance
Any process that stops, prevents, or reduces the frequency, rate or extent of axon extension involved in axon guidance.
Identifier: GO:0048843
Synonyms: down regulation of axon extension involved in axon guidance; down-regulation of axon extension involved in axon guidance; downregulation of axon extension involved in axon guidance
Parent terms: is a negative regulation of axon extension; is a regulation of axon extension involved in axon guidance; is a negative regulation of chemotaxis
Regulates: negatively regulates axon extension involved in axon guidance
